# mitochondrial complex III deficiency nuclear type 7

Organism: Xenopus laevis
Source: Alliance of Genome Resources disease annotations
Evidence codes: IEA electronic annotation

A mitochondrial complex III deficiency that has material basis in homozygous mutation in the UQCC2 gene on chromosome 6p21.

Associated genes (2):
- uqcc2.L (ubiquinol-cytochrome c reductase complex assembly factor 2 L homeolog): implicated via orthology, IEA based on UQCC2 (Hsa)
- uqcc2.S (ubiquinol-cytochrome c reductase complex assembly factor 2 S homeolog): implicated via orthology, IEA based on UQCC2 (Hsa)

Identifier: DOID:0080116
Synonyms: MC3DN7
Parent terms: is a mitochondrial complex III deficiency
